alpha-N-acetylneuraminate alpha-2,8-sialyltransferase activity
Mus musculus, Gene Ontology annotations

Catalysis of the reaction: CMP-N-acetylneuraminate + alpha-N-acetylneuraminyl-(2->3)-beta-D-galactosyl-R = CMP + alpha-N-acetylneuraminyl-(2->8)-alpha-N-acetylneuraminyl-(2->3)-beta-D-galactosyl-R.

Identifier: GO:0003828
Synonyms: alpha-N-acetylneuraminide alpha-2,8-sialyltransferase activity
Parent terms: is a sialyltransferase activity
Aspect: molecular function
Evidence codes: EXP inferred from experiment; IBA biological aspect of ancestor; IDA direct assay; IEA electronic annotation; ISO sequence orthology; ISS sequence or structural similarity

Genes annotated directly (6):
- St8sia1 (ST8 alpha-N-acetyl-neuraminide alpha-2,8-sialyltransferase 1): enables, EXP PMID:8910600; IEA; ISS; IBA; 1 more
- St8sia2 (ST8 alpha-N-acetyl-neuraminide alpha-2,8-sialyltransferase 2): enables, IDA PMID:7782326; IDA PMID:7875291; IBA; IEA; 1 more
- St8sia3 (ST8 alpha-N-acetyl-neuraminide alpha-2,8-sialyltransferase 3): enables, IDA PMID:7782326; IEA; IBA; ISO
- St8sia4 (ST8 alpha-N-acetyl-neuraminide alpha-2,8-sialyltransferase 4): enables, IDA PMID:8690732; IBA; IEA; ISO
- St8sia5 (ST8 alpha-N-acetyl-neuraminide alpha-2,8-sialyltransferase 5): enables, IDA PMID:8910600; IBA; IEA
- St8sia6 (ST8 alpha-N-acetyl-neuraminide alpha-2,8-sialyltransferase 6): enables, IBA; IEA
